GO term: cerebellum vasculature morphogenesis
Species: Gallus gallus
Database: Gene Ontology annotations
Description: The process in which the vasculature of the cerebellum is generated and organized.
Identifier: GO:0061301
Parent terms: is a anatomical structure morphogenesis; part of cerebellum development; part of cerebellum vasculature development
Aspect: biological process
Evidence codes: IEA electronic annotation; ISO sequence orthology

Genes annotated directly (1):
- FZD4 (frizzled class receptor 4): involved in, IEA; ISO PMID:11044615
